mmu-miR-155-5p (part 2 of 3)
Mus musculus, DIANA-TarBase v9

Targets supported by Microarrays, RNA-Seq, RPF-Seq, continued:
Kcnk6, Bcl3, Cdca5, Aqp1, Nt5dc2, Tube1, Atg14, Hsf2, Anxa1

Targets supported by Microarrays, RNA-Seq, RPF-Seq, qCLASH (1):
Abhd16a

Targets supported by Microarrays, RNA-Seq, qCLASH (1):
- Clic4 (chloride intracellular channel 4)

Targets supported by Microarrays, RPF-Seq (57):
Septin1, S100a1, Fcgrt, Pparg, Eda2r, Siral2, Gramd1a, Angptl6, Akr1c18, Lrrk1, Otos, Gls2, Maml2, Gimap5, Snx9, Sertad3, L3mbtl2, Ms4a4b, Rps23, Lefty1, Pla2g15, Pla2g4a, Amdhd2, Hps1, Pik3r6,
Acat3, Scai, Cyb5r1, Cela1, Wnt10b, Ffar2, Stx11, Penk, Klrb1f, Ckb, Odc1, Fxr2, Mettl6, Gna15, B4galnt2, Hbegf, Sardh, Ppif, Cxcr6, Ccl24, Vegfc, Zfp942, Mpzl2, Epha2, Scn1b,
Thoc1, Bst2, Igsf23, Cox6a2, Rnf217, Fam110c, Plxnd1

Targets supported by RNA-Seq (2805):
Tfeb, Cenpt, Aqp7, Rars1, Arhgap33, Tspan4, Acadl, Comtd1, Neu1, Washc2, Tmem86b, Orc2, Nbn, Maged2, Lamc2, Pfdn1, Ak7, Rangap1, Rnf207, Hsp90aa1, Klk1b9, Zfp280b, Alkbh7, Dctn4, Ggt1,
Dbr1, Cytip, Pgf, Pde4c, Zfp703, Utp6, Siglece, Mrgpre, Arl3, Exoc3, Thoc3, Gnb5, Mok, Masp1, Marchf4, Cnr2, Map9, Lgi4, Gm14419, Pdzrn4, Slc6a20b, Ptprk, Rbm34, Endog, Fam185a,
Ppp2r5d, Paf1, Abcg2, Shmt2, Ccdc85c, Adprm, Gpr157, Hsp90b1, mt-Nd3, Enah, Fig4, Ppihl, Tox2, Pus7, Daam1, Plekhn1, Khsrp, Edaradd, Tnnc2, Gm7324, Chmp5, Sowahc, Fam178b, Orai2, Cep57l1,
Lipa, Ndufaf3, Pom121, Scnm1, Cd300c, Rgs16, Mrps25, Nosip, Pafah1b3, Sfxn2, Cpa2, Mdh1b, Stam2, Arxes2, Ift27, Isoc2a, Mrpl28, Pop4, Prkch, Zscan20, Bnip1, Atp5pf, Tafa3, Slc23a3, Ankrd33b,
Fads1, Naip5, Pfas, Yif1b, Atp2a1, Fut1, Frmd4b, Cfap276, Gfral, Park7, Kbtbd12, Nmb, Exoc3l4, Ildr1, Gm50139, Hp, Klhl8, Fbxo42, Camkk1, Dsn1, Psmd6, Rab11fip1, Il18, Srrm3, Ubl5,
Saxo6, Rabepk, Lcat, Ralbp1, Vsig10, Zfyve27, Nr1h2, Xtbd1, Xkrx, Vrk3, Vmn2r96, Glmp, Kmo, Cenpk, Rnf138rt1, Asprv1, Slc22a22, Sptbn2, Psmd11, Tap1, Tmprss6, Gimap3, Prx, Agpat4, Mast2,
Vps33a, Tmem39a, Tipin, Hars1, Nrgn, Acp2, Afap1l2, Meaf6, Magt1, Mfsd1, Arhgef18, Syne2, Ugt1a10, Gstp3, Fmnl3, Mad1l1, Txnrd3, Dkkl1, Zfp239, Cd80, Thop1, Ccdc112, Efhd2, Calr, Cdk2,
Chn2, A630089N07Rik, Tusc1, AI182371, Tpm3, BC005624, Ntf5, Klhl41, H2ac1, Aifm1, Slc52a3, P2ry14, Ptcd2, Vax2, Dgkg, Mtg1, Selenoi, Taf15, Smyd1, Gdi1, Tceal9, Bco1, Chst14, Tor1b, Rad54b,
Sall2, Sun1, Ntan1, Oat, Emilin1, Mlkl, Atg101, Tdrd9, Mapre1, Lcp2, Rnf26, Tmem120b, Tmprss11f, Nbl1, Arhgdia, Hagh, Spata24, Prmt8, Vps37d, Mdc1, Tmprss4, Wfikkn2, Fh1, Cenpa, Matk,
Kif18b, Dock10, Gk, Ldhd, Crct1, Mical3, Galnt1, Fancb, Nsmce3, Iqcg, Ccp110, Cenps, Nup188, Tmem171, D6Ertd527e, Cul7, Zfp398, Epn3, Zmat2, Carnmt1, Llgl1, Rab43, Txn2, Pter, Plce1,
Celf6, Zng1, Perm1, Tmem154, Creg1, Uevld, Sumf1, Arhgef39, Jakmip2, Trim72, Slc26a10, C1ql3, Cfap298, Alyref, Rgs13, Nfkbil1, Mgll, Dazap2, Esrrg, Edn1, Pcdhb10, Greb1l, Rnpep, Zfp319, Naa38,
Pex11a, Rnf227, Keap1, Atad1, Tbc1d31, Osgep, Selenon, Gnmt, Sim2, AA986860, Crtc1, Dhodh, Trpv4, Tbc1d25, Fxn, Prep, Tjp1, Dcp1b, Tpm3-rs7, Accsl, Tmem145, Myo5b, Apol7c, Slain1, Zfand4,
Rps6kc1, Lnx2, Mul1, Prelid3a, Apol10b, Rbm20, Hmgb3, Cst8, Aldh6a1, Lrrc40, Nutf2, Shroom2, Gcfc2, Hdac6, Phf11a, Lmnb1, Myrf, Nup133, Tektip1, Ctps1, Hemk2, Sec24a, Gpr55, Ikzf4, Zglp1,
Mthfd2, Cfap91, Ppp2r2c, Atp6v0d2, Hpse, Bcl2l14, Polb, Gpr39, Ppp1r1b, Tent4a, Nrep, Nudt5, Gkap1, Tmem109, Ndufs3, Eefsec, Nr1i2, Etnk1, Kif15, Ttc9b, Erich6, Dcph1, Bcl7c, Pidd1, Oosp1,
Rock1, Kat5, Slc25a20, Etfa, Nme1-nme2, Arl6, Fntb, Sdr39u1, Cln8, Amt, Hrh4, Cers3, Colec11, Trafd1, Ptk2, Mphosph6, Nars1, Klre1, Prkrip1, Gsta4, Bche, Esyt3, Mrps12, Necab3, Gcnt3,
Syne3, Slc35d3, Bzw2, Unc5a, Slc9d1, Hjurp, H2-Aa, Acbd6, Gtf2e2, Tlr9, Abl1, Ddhd1, Gpld1, Lbh, Psmd2, Drc1, Nudt17, Rcc2, Prkaa1, Hebp1, Uroc1, Ywhag, Nme1, Cenpo, Spata33,
Dera, H1f5, Cd28, Xbp1, Cct5, Pcdhb9, Msl3l2, Sema3e, Gcnt4, Creb3l1, Etnk2, Tmem170, Gm57857, Notum, Fignl1, Spidr, Tsx, 2210016L21Rik, Capn5, Capns2, Mrpl32, Zbtb32, Krt222, Ccdc150, Casp8ap2,
Hs1bp3, Iqub, Ube2c, Grsf1, Plxna4, Zfp414, Ugt1a9, Ubap1l, Ca15, Msi1, Csrp1, Timd4, Eral1, Atg9b, Cdk5r1, Ndc1, Marcks, Ndufb9, Ppm1h, Ppp1r3d, Gm5617, Cpne9, Cptp, Tbx18, Umad1,
Olfm3, Ppp1r26, Hes7, Klf10, Ahcyl, Erc2, Dedd2, Crot, Mturn, Mcub, Mapkapk2, Nupr2, Rap2b, Gtpbp1, Anapc15, Zkscan16, Cfap45, Sgtb, Kdm8, Adgrf2, Pdcd1, Ctf2, Snupn, Ddx20, Ugt1a2,
Dkk3, Dok4, Setd3, Tab1, Rhob, Lct, Commd6, Rep15, Ss18l1, Rcc1, Actn3, Mtss1, BC049715, Tead3, Slamf8, Rassf9, Pgrmc1, Ubfd1, Parp10, Babam1, Hspa13, Atcay, Wipf2, Szrd1, Eno3,
Bub3, Taf12, Cdk2ap2, Rpp14, Ranbp1, Tprg1l, Gas2l1, Odf2, Ola1, Arhgef9, Rnf167, Fuca2, E2f7, H3c1, Krt86, Lsm8, Igflr1, Mybbp1a, Srl, Wdr72, Hpx, Ska1, Acot4, Ldha, Camk1g,
Slc26a8, Kdm4b, Nup160, Krt15, Kif2c, Ap2m1, Lrch1, Zc3hav1l, Pdzd2, Hyal3, F2, Emx2, Kctd7, Knstrn, Skp2, Adamtsl3, Usp37, Enpp2, Rabep2, Tada1, Yipf4, Cks1brt, Shkbp1, H2ac25, Cel,
H2ac18, BC031181, Ptpn4, Cc2d1a, Armc5, Zyg11a, Prss22, Src, Trpv1, Smarca5, Ovca2, Tff1, Cox7c, Reep2, Slc9a5, Eif2b1, Pcna, Mrpl50, Prdx6b, Ift54, Eif4ebp2, Elp4, Apol8, Med24, Tmem74,
Apln, Tmeff1, Gvin2, Pak4, Bnipl, Gpr19, Med16, Mlf1, Fcgr3, Noxred1, Tmem181a, Gm5464, Rapsn, Esco2, Coro1b, Dqx1, Arhgap19, Tmem198, Vopp1, Cenpl, Ugt1a5, Spin4, Syne4, Psmb5, Atp6v1b2,
Fam161b, Marcksl1, Pink1, Chrnd, Nkpd1, Slc29a2, Ift57, Mmp17, Il17c, Rasl10b, Hecw2, Hoxa1, Ybx1, Hyal2, H2bc4, Slc68a2, Evi2, Irf2bp1, Ndufs8, Kiss1r, Gm42688, Upf3b, Ncoa7, Rimbp3, Prpf38a,
Tsnax, Gpatch4, Hepacam2, Plpp2, Zfp980, Dmap1, Ryr2, Cdc7, Rcn1, Slc25a53, Map4k1, Katnb1, Tnip2, Cdc27, Prl2c3, Lrrc45, H1f1, Apol6, Gm11437, Snrpf, Zfp275, Slc16a6, Serpinb1b, Cltb, Armc6,
Lat, Serpind1, Dpysl2, Kcnh3, Ppip5k1, Cdc20b, Mtmr14, Ndufa1, Dact3, Cox19, Ucp3, Taf1b, Fbxl2, Atp10a, Zfp160, Rgs7bp, Cep164, Rfwd3, Ddx25, Lpar3, Tsen2, Itpr1, Glis3, Psmb3, Usp5,
Bahd1, Lrpap1, Ormdl2, Neu3, Ndufa5, Papln, Cdca2, Pcx, Inha, Msantd4, Adcy5, Ppp1r14a, H4c1, Slc46a1, Jrkl, Plekhs1, Sult4a1, Crygs, Pmpcb, Atmin, Ccdc71l, Sntb1, Adam21, Vtcn1, Cetn4,
Sorcs2, Pygb, Acvr2b, Arhgef17, Gbp8, Stom, Tiprl, Kctd12b, Fanci, Nln, Vars1, Adarb1, St6galnac2, Rtn2, Scara5, Gabrr1, Colec10, Npr3, Siglecf, Spta1, Taf6l, 2310011J03Rik, Zscan29, Tspan33, Txn1,
Cyp39a1, Syngr3, Tmem81, Pogz, Erh, Adam4, Pet100, Timp4, Tspan32, Pold2, Gadd45a, Apob, Ahsg, Capza1, Zfp975, Tmem108, Pou5f2, Prcp, Hyou1, Adh5, Gbp9, Ddx4, Blvra, Manbal, Nek2,
St7l, Vnn1, Map10, Arid3a, Cenpe, Clstn1, Cma1, Itpripl1, Ksr1, Syt11, Ampd1, Psmd12, Trpv3, Prkaca, Cd2ap, Rad9a, Psme2b, Lrrc63, Txndc2, Mark3, Siva1, Gpr21, Pou4f1, Zfand2a, Rabac1,
Prkag2, Npff, Sco1, Unc5cl, Med18, Ccdc124, Slc39a1, Dnah2, Ybx3, Parp8, Tuba8, Zfp729a, Crisp2, Capn9, Jakmip1, Kctd12, Mrpl40, Ift140, Srms, Pcdhgc3, Ccdc63, Osbpl1a, Ccdc166, Zfp91, Mrpl39,
Nup205, Sgip1, Psmd9, Fzr1, Pola1, Ahsa1, Plekho1, Ark2n, Gbp3, Slc30a2, Elf4, Aste1, Uaca, Rxra, Tmed3, Adamts1, Hdac3, Rad18, Ruvbl2, Bex3, Tdrkh, Cct6a, Psma7, Tnfrsf13c, Atp5mf,
Lyrm4, Cd55b, Kcnh7, D130043K22Rik, 2310022A10Rik, Cd22, Acp6, Col1a1, Faxc, Slc25a11, Git1, Ccdc57, Adgrl2, Ccl22, Scarf1, Atrnl1, Serpinb1a, Rab9, Fam161a, Pmf1, Ap3s2, Tmcc3, Urod, Ptms, Rpp25,
Cwc27, Rin1, Nelfe, Ifi214, Firrm, D030056L22Rik, Batf2, Gatad1, Slc18a1, Casp6, Galnt9, Tex30, Hexb, Gnrh1, Dnd1, Kctd3, Ccnd3, Spns2, Dpp4, 1500009L16Rik, Stx12, Chtf8, Tgfb3, Larp7, H2ac4,
Tesc, Adamts17, Cpox, D630033O11Rik, Cdkn2c, Tm4sf5, Zkscan14, S2bpcox16, Dhrs13, Crlf2, Smg6, Asf1a, Pabpc4l, Pdcd7, Stk11ip, Mgat4a, Cchcr1, Cln6, Gpr75, Nedd1, Kif18a, Txnl4a, Pou3f1, Sult6b1, Eif3b,
Atp2c2, Ncbp3, Fech, Polr3gl, Cerkl, Ybx2, P2rx5, Washc3, Mtarc2, Zfp593, Creld2, Lig1, Grwd1, Cdr2, Gss, Acad9, Haus6, 9330159F19Rik, Ssc5d, Lactb, Ndufa12, Ankrd29, Akr1e1, Tvp23a, C9orf72,
Manf, Smim33, Grik1, Rad51d, Mrpl37, Cct3, Sertad1, Ptpn9, Lin9, Fcrl1, Mterf4, Sp110, Amn, Slc44a3, Kif5c, Spryd7, Foxc2, H4c6, Cyp51, Mtmr7, Rint1, Has1, 3110009E18Rik, Zfp175, Slc25a18,
H2-T23, Plxna3, Plgrkt, Grik5, Gm867, Gtse1, Slpi, Tacc3, Jph1, Gm3558, Col11a2, Gpr135, Unc79, Smyd5, Nans, Brdt, Lss, Eif2ak2, Slc25a13, Hrc, Rev1, Ldaf1, Acd, Dpcd, Gle1,
Tert, Myo1f, Galnt16, Cmtm6, Ncoa1, Ina, Smim11, Coxfa4l3, Lgi2, Mtnap1, Zfp534, Sppl3, Bcl2l15, Aspm, Grb2, F2r, Csf2rb, Slfn8, Cpne2, Ankrd40, Akr1b8, Adap1, Ppp1r3f, Slc35e3, Emc2,
Cyp4f18, Slx4ip, Sumo1, Gas2, Cyp4f39, Ogg1, Atf7ip2, Wfdc12, Selenbp1, Trpm7, Eogt, Pla2g4c, Tada2a, Fam76a, Anp32b, Slc25a2, Cldn20, Ctu1, A630023A22Rik, Wdfy2, Ggps1, Zfp706, Il17re, Plp1, Trhde,
Lrrc25, Prex1, Dhdds, Rab1b, Padi4, Pmpca, Ssna1, Coq4, Nid2, Efnb3, Fbxo31, Saxo4, Stard6, Dhrs1, Map7, Ube2z, Tomm40, Dut, Tmem121, Mepce, Fxyd2, Tmem218, Tm7sf3, Trp73, Erhrt-ps,
Npm2, Muc1, Ing1, Rtl5, Nubp2, Elane, Lars2, Snrpd1, Saal1, Mettl27, Hdlbp, Igf2bp2, Orc6, Dlgap3, Rbbp8, Rpn2, Parpbp, Zbed3, Gng3, Rpa1, Gemin4, Tgm4, Rbm44, Arl9, Fgd3,
Anapc16, Paox, Ska2, Pkp1, Klhdc4, B3galt5, 1110059G10Rik, Thap1, Myg1, Nol3, Mst1r, E2f8, Pkm, Ufsp2, Osbpl2, Kif22, Hmgb1, Tbrg1, Rps7, Nphp3, Srpk3, Tbc1d8, Ifit1bl1, Glrx3, Nccrp1,
Ticrr, Kcnk1, Ftl1, Klhl6, B4galnt4, 0610030E20Rik, Ivd, Pvr, Naga, Adss1, Ly86, Crip3, Eps8, Pals2, Dzip3, Spcs3, Prdx1, Flywch1, Zfp473, Thumpd2, Bri3bp, Zfp655, Pigu, Xylt1, Actl7b,
Tmtc2, Sell, Shcbp1, Mrps16, Cd160, Slc25a32, Ctrl, Herpud1, Pram1, Steap3, Spc25, Prdm8, Aagab, Platr25, Derl3, Ints3, Mad2l1, Tubb6, Ier5l, Hspg2, Exosc7, Tctn1, Fth1, Rasgrf1, Dclk2,
Setx, Vdr, Ccser1, Atp6ap2, Sohlh2, Nmral1, Efcab7, Atp5mk, Churc1, 2200002D01Rik, U2af1, Aurka, Psmb6, Rcvrn, Ca11, Gm1123, Nkain1, Cd164l2, Snx3, Surf2, P4hb, Hnrnpd, Leprotl1, Ccnj, Sarnp,
Lin54, Clgn, Procr, Pycr2, Armc9, Ttc3, Cldn13, Snx20, Macrod1, Npr2, Gm5622, Zfp511, Piezo1, Srm, Dnajc9, Timm8b, Mgst3, Rdh14, Cox5b-ps, Acot11, Edil3, Tango6, Gm10053, Lhx2, Mrpl57,
Pnp, Nudt18, Grin2d, Slx4, Peli2, Pappa, Dusp15, Cldn12, Gapdh, Btnl1, Tmem50a, Dync2li1, Aox4, Dynlt2a1, Cdkl1, Golt1b, Cad, Tgm1, Pdcl, Them4, Vwa5b2, Zfp629, Fam177a2, Hddc2, Akap8l,
Adamts13, Tfap4, Cd81, Trappc3l, Slc12a2, Mpp4, Ermp1, Pigv, Unc13d, Dctd, Pdzk1, Tbc1d19, Rasl10a, Psmb7, Atp8b5, Clhc1, Adam5, Casp12, Tex54, Klc4, Gm14569, Camk1, Ano6, Il17b, Mrpl11,
Pbdc1, Gch1, Dnah10, Scarb1, Anapc13, Amot, Acsl5, Arhgef5, Ccdc78, Zfp683, Rhoq, Zfp7, Cenpm, Map6, Cyp20a1, Flrt1, Hap1, Vamp8, Aco1, Serpina12, Thap12, Dhcr24, Ap2s1, Bcl10, Tdrd7,
Myrfl, Tmem231, Spdya, Htr1d, Rpl39, Trip13, Cpsf2, Rps27rt, Paics, Arl4c, Eif2b2, Ube2g2, Nudt1, Erlin1, Serf1, Eri2, Pygl, Dmrt3, Bend4, Adi1, Ttll6, Tprkb, Chadl, Rogdi, Plp2rt,
Rfpl4b, Amd1, Tstd2, Uchl3, Ercc5, Nup35, Carlr, Rab4a, Sap18, Ccdc121, Map2k3, Gtf3a, Ephx1, Tpx2, Renbp, Wdr41, Tmem9, Srek1ip1, Tmem176b, Rgs10, Racgap1, Muc20, Ndufaf2, Aurkb, Rab4b,
Fam186b, Cct7, Tspan3, Noc4l, Actn4, Hbb-bh1, Amhr2, Ccdc43, Ostc, Fanca, Kntc1, Aldh7a1, Coil, Prpf19, Mrps28, Ninl, Dynlt1a, Cdadc1, Sox4, Zfand3, Ndst4, S1pr4, Mustn1, Prickle4, Gm14393,
Fcgbpl1, Slc25a4, P2ry12, H1f4, Myoz1, Il18r1, Rab5a, Zfp36, Ppih, Zfp551, Zc4h2, Gale, Ccl28, B3gnt7, Hus1b, Coro2a, Tbc1d22b, Wdr36, H2bc14, Hprt1, Tns3, Ncald, Ugt1a7c, Cox6a1, Afg1l,
Alpk3, Carm1, Atg10, Gapt, Thy1, Cse1l, Tlx2, Tubgcp2, Arhgap31, Psmd14, Klf2, Nxt1, Mthfd1, Ing3, Mrpl38, Cdca3, Mcts2, Cfap418, Fscn2, Usp17la, Mfn2, Adcy6, Edf1, Slc6a2, Cep89,
Nenf, Egfl6, Bahcc1, Cdca7, Mrpl2, Faim2, Fn1, Hdgfl2, St8sia6, Gfpt1, Ddost, Amdhd1, Acsf3, Vti1a, Ect2, Ube2l3, Tpcn1, Gstt4, Apool, Bckdha, Akt1, Trap1, Lypla2, Med19, Rab5b,
Slc35b3, H2az2, Cops6, Spmap1, Ghrl, Hesx1, Tom1, Stard3, Arf2, Gm3336, Tnfrsf17, Timm23, Rad54l, Insig1, Trmo, Ero1b, Galm, Tmem106b, St6galnac6, Nxn, H2az1, Nat8l, Prr5, Ccn3, Thsd1,
Nup62, Nadk2, Ankrd66, Lonrf1, App, Cebpd, Slc66a2, Hsph1, Arl2, Srgap1, Pdia3, Yipf1, Foxf1, Rbbp4, Bmal2, Abi3, Dnase1l3, Apom, Cd1d2, Rtn4r, Hpgds, Parp1, Galk1, Grb7, Arl1,
Inpp1, Rap1gap2, Rbbp7, Atp1a3, Csf3, Plch1, Tafa1, Pecr, Tbc1d17, Coa7, Ptpdc1, 1810030O07Rik, Slc17a7, Tsnaxip1, Ttbk1, H4c14, Nudcd1, Glul, Ptger1, Ascc1, Cd3d, Epb41l4a, Adgrg6, Vill, Mapk15,
Spint1, Psmg2, Cyp7a1, Braf, Zfp524, Lrfn4, Prmt1, Ttc27, Itih1, Nudt15, Qsox2, Cit, Hspa8, Klra3, Psd2, H2ax, Ddx39a, Tulp3, Tubg1, C1qtnf4, Plpbp, Cilk1, Edc4, Zmynd19, Cenpf,
Rpp25l, Ilf2, Psmd7, Nudc, Rnasel, Btnl9, Ncaph, Smap1, Depdc1b, Pwp1, Pxdc1, Celsr1, Selenos, Hdgf, Prmt2ip, Lrrc42, Xlr, Vmn2r1, Crnkl1, Cycs, Mettl1, Lgals4, Heatr9, Btf3l4b, Filip1,
Btf3l4, Mkrn1, Hcn2, Pycr3, Ccdc137, Zp3, Nrtn, Tas1r3, Tmem94, Rbmx2, Usp10, Slc35e1, S100a13, Zfp954, Sipa1l3, Fbxl14, Hbs1l, Itga7, Psmb2, Trim37, Cep170b, Hoxd9, D1Pas1, Loxhd1, Mtch1,
Phactr4, Zscan25, Fmr1, Zfp809, Slc5a11, Fen1, Plppr2, Rad21, Spon1, Limk1, Gzmk, Cxxc1, Uqcc2, Banf1, Tmod4, Zfp87, Crispld1, Cyp3a13, Cetn1, Plbd1, Kif16b, Nup85, Jag2, Gm14308, Chrm4,
P3h1, Dusp10, Uba1, Aldh8a1, Clca3a1, Snx25, Atp1b1, Gucy2e, Fars2, Ckap4, Il10rb, Tmt1b, Rnf115, Neurl3, Fdps, Stmn4, Mrps14, Ripk1, Eef2k, Ifi208, Prg2, Shq1, Ddx31, Rrp15, Leo1,
Eid2, Smarca1, Smg8, Cpne7, Ppil1, Zfp1008, Mrps31, Itga8, Amn1, Zfp41, Insrr, Cyria, Stk32c, Pcdhb21, Gsdmc4, Rflnb, Sirt6, Plagl1, Tdp2, Mroh1, Pnrc2, Ptpa, Rimoc1, Brk1, Capn7,
Magoh, Bloc1s5, Ppp6r2, Igf2bp3, Dennd1c, Serpina1c, Cisd1, Bclaf3, Reep4, Or2l13, Gga2, Ofd1, Bltp3a, Sephs2, Acss1, Bex2, Cdk18, Plcb3, Ccnf, C1qtnf12, Pcsk7, Fzd2, Cibar1, Saxo2, Rex1bd,
Nup42, Il13ra1, Rad51b, Kif3b, Pdia6, Mpzl3, Tmem192, Tespa1, Uqcc3, Tmed6, Igsf8, Plxnc1, AI467606, Ifih1, Plpp5, Top1mt, Zfp248, Pgghg, Frmd5, Dnajc18, Zbtb34, Mrpl43, Zfp268, Col20a1, Scaper,
Tns1, Scara3, Slc39a2, Celf4, Bend5, Neil2, Fam120b, Sync, Smc1b, Nacc1, Gadd45gip1, Fam187a, Gm49320, Slbp, Thrb, Pde1b, Recql5, Nudt14, Cfdp1, Casp7, Tns2, Mterf3, Clmn, Stxbp2, Eef1akmt1,
Prpsap1, Adck1, Zbtb10, Trappc10, Nup37, Usp25, Tmem59l, Nalcn, Dnai7, Tomm6, Hspa14, Incenp, Tex52, Mrpl45, Ccnb2, Nrarp, Slc20a2, Aars1, Mmp23, Tmt1a, Cwf19l2, Tbccd1, Cdca8, Fhl3, Psmc3,
Gli3, Zfp623, Selenoh, Mrc1, Hmmr, Hic1, Cacnb4, Timm8a1, Rgl3, Gpr108, Meis1, Eri1, Vcf1, Pttg1ip2, Trim14, Dnase2a, Rfc5, Jchain, Rac1, Ccdc174, Desi2, Ap1s1, Lxn, Psmg1, Igfbp6,
Tuba4a, Itpk1, Itpa, Prmt3, H2-M5, Fuca1, Ppp1r9a, Manba, Dgcr6, Acrbp, Spdl1, Cwc15, Cinp, Gm14137, Timm50, Pfkfb3, 1700102P08Rik, Pfpl, Was, Usp32, Tnfaip8l1, H1f2, Colq, Prr22, Garin5a,
Whr1, Ark2c, Snx15, Hnrnpa1, Gsdmd, Scimp, Prpf3, Cass4, Lmo2, Odad1, Irf4, Eif3j2, Haghl, Taf6, Sema6d, Paip2b, Cd59a, Akap3, Phf11b, Psat1, Erp27, Rmdn2, Tspan13, Rnd1, Dnah11,
Insm1, Plk1, Wnt2, Atxn7l2, Chmp6, Sapcd1, Hmgcl, Myef2l, Hacl2, Nipsnap2, Srd5a3, Doc2g, Thap4, Napsa, Psma1, Gfi1b, Bbln, Notch4, Lif, Tssk1, Thoc6, Pik3r3, Msra, Supt7l, Grcc10,
Lsm5, Eno1b, Ndufaf7, Epha8, Nudcd2, Ifi30, Hoxd4, Gabpb2, Maff, Apbb2, Rnf34, Hnrnpll, Hmgn2-ps, Timm9, Lyl1, Agrn, Gpd2, Smarcb1, Amigo3, Cphx1, Sh3tc2, Sh3pxd2b, Gm5141, Nbas, Rpl17,
Ids, Kpna2rt, Cyp26a1, Kbtbd6, Nmt1, Ak1, Camp, Dynlt4, Pkp4, Tmem106a, Snapc1, Ntf3, Gxylt1, Gpr137b, Amz2, Adrm1, Susd2, Poc1b, Pdcl3, Gldc, Atp6v0e, Gm6034, Exoc3l, Vamp2, Kynu,
Eps8l1, Acaca, Prdx6, Zw10, Aimp2, Ninj2, Nol11, Dnase1l2, Cacnb3, Sinhcaf, Psmd3, Cox15, Sh2d4b, Srrm4, Capg, Wee2, Psmc5, Gen1, Prrt2, Gad1, Smpdl3a, Mier2, Ugt1a1, Maskbp3, Lipt2,
Cox7a1, Erlec1, Ifnar2, Kifc3, Ephb1, Cbx8, Numa1, Klra17, Knl1, Cdk15, Cisd3, Ogfod1, Zfp472, Actr5, Mx1, Amh, Obscn, Map1b, Cib1, Rnf144b, Aldoart1, Atp5if1, Uggt2, Dll1, Pih1d1,
Zfp957, Btbd10, Rab11fip4, Set, Csgalnact1, Abca12, Dtx4, Cebpa, Dtymk, Mpv17l2, Gipc1, Psmg4, Ugt1a6b, Atraid, Ccdc146, Dnajc8, Timm17a, Srgap3, Rps2, Dnajb3, Mfap5, Sema6b, Sdcbp2, Wnt2b, Olfm1,
Cnksr1, Spag5, Elp6, Bub1b, Dctn3, Greb1, Syce2, Tbcc, Kifc5b, Klhl11, Nt5m, Kif11, Fgd2, Oxct1, Cnppd1, Hs3st3b1, Slc19a1, Sra1, Rab3ip, Gm4841, Vwa5a, Pip5k1a, Myo9b, Aspscr1, Galnt3,
Cacnb1, Slirp, Cyp4v3, Yaf2, Pomt1, Pcbp4, Tceanc2, Polr2j, H4c4, Mmp11, Top1, Drp2, Mtx2, Cdk2ap1, Inpp5k, Pnrc1, Tmem238, Slc49a4, Alk, Rrp1b, Tubd1, Fbxo7, Clec12a, Mios, Ccsap,
Exosc4, Stau2, Plpp1, Cacna1b, Zfp157, Pls1, Ston2, Shcbp1l, Cdc42ep4, Duox2, Nomo1, P4ha1, Primpol, Ldhal6b, Slamf1, Cpm, Pmvk, Arhgap9, Evi2b, Apoe, Ifrd2, Masp2, Cyp3a44, S100g, Sgo2a,
Plppr3, 2310057M21Rik, Fsbp, Cdk1, Cdkl4, Rfxank, Thbs3, Tprn, Actr8, Csk, Ttc38, Pabpc2, Rgs11, Dnai1, Efr3b, Klhl12, Wdsub1, Eif1ax, Nelfcd, Paxbp1, Tkfc, Gm20479, Dnajc15, Cmc2, Palm3,
Slc7a5, Trdmt1, Tle5, Otub1, Spata1, Mccc2, Gusb, Klrb1b, Ubac2, Hsf1, Lgals3, Tyw2, Pphln1, Pus10, Nusap1, B4galt2, S100a10, Rad1, Gm4787, Rps27, Epor, S100a5, Ak2, Scube3, Hinfp,
Inpp5f, Dnmt1, Lsm4, Hps5, Trim59, Hsdl1, Usp18, Stbd1, Zfp445, Eps8l2, Ran, Def8, Efhc2, Tnni3k, Gm49384, Tsr3, Tpd52l1, Sac3d1, Borcs7, Tlr12, Ca5b, Gcat, Dhx16, Pimreg, Krt7,
Il10, Bpnt1, Gpr176, Eif4ebp1, Bcl9l, Nup88, Vegfb, Gosr2, Slc5a6, Ccna2, Ywhah, Cd27, Tmem59, Tmem190, Atad5, Eif4e1b, Rfc1, Lipg, Lin7b, Dcdc2b, Dnaaf4, Tbc1d22a, Lsm2, Psma4, Dcaf1,
Creb3l2, Cbx3, Itgb1bp2, Txnrd2, Lilrb4a, Nup210l, Xkr5, Nap1l1, Sde2, Cpne3, Eftud2, Eef2kmt, Bco2, Lmnb2, Suv39h1, Lamp3, Vps41, Rnaseh2b, Get1, Pcyt1b, Xrcc1, Uqcc1, Dpm1, Rpl3l, Birc2,
Asb5, Lix1l, Abca8b, Acer2, Kif13a, Leng1, Cops5, Ergic1, Tmem60, Napb, Cbr1, Rgs6, Il4i1, Exosc1, Coxfa4, Rdh11, Mrps5, Tpm2, Adgrg1, Igsf3, Gart, Nrm, Havcr1, Dusp28, Lig3,
Pcnx2, Rinl, Rad51c, Foxp4, H4c8, 2700049A03Rik, Ak6, Six5, Pdcd2l, D2hgdh, Cnga3, Pgk1, Nup43, Vps52, Hmga1b, Rab28, Fgfrl1, Pon1, Zfp830, Ctc1, Ap1g2, Gabbr1, Cldnd1, Adgrf4, Bid,
Gtf3c5, Comt, Ncbp2, Abcg5, Ciao1, Nprl3, Olfml2a, Shfl, Pkd2, Ccdc117, Sncb, Spn, Gnai3, Gm35315, Dthd1, Asb2, Cox6b2, Glmn, Ccny, Prdm16, Acp1, Slc5a5, Slc3a1, Fads2, Guca1b,
Adam1a, Ccs, Lrrc24, Tspan17, Ccdc152, Enkd1, Wdr62, Trappc3, Nasp, Cables2, Ubxn8, Nhsl3, Ppef2, Tmc4, Snip1, Rsph3b, Mob1a, Slc39a11, Rhog, Scpep1, Fdxr, Pin1, Ankrd23, Ppm1j, Ubxn7,
Gpc3, Acot7, Chm, Dusp2, Abcb4, Cox7b, Pals1, Smpd4, Serpina3n, Trim43b, Togaram2, Gphr, Serpinb5, Bcl2a1b, B4galnt1, Loxl3, Mlxipl, Gpr156, Mybpc3, Ticam2, Gtf3c1, Zfp781a, Col14a1, Med25, Fbxl9,
Lrrn3, Cabin1, Bloc1s2, Csnk1a1, Zpr1, Phldb3, Eif2b3, Nphp4, Prmt9, Ssr3, Stc2, Micos10, Arv1, Mt3, Arl6ip1, Birc5, Xrcc6, Hipk4, Tpbg, Serinc5, Cdkl2, B3gnt9, Mbnl3, Frs2, Sfr1,
4921536K21Rik, Ralb, Zfp457, Txnl1, Med9, Gm49342, Taf5, Asb11, Riiad1, Sephs1, H2bc8, Nup93, Vsig2, Vwce, Ufc1, Apol9b, Slc26a6, Spats2, Cwf19l1, 1700030K09Rik, Gm21972, Dse, Plin2, Irf2, Cstpp1,
Pdgfrb, Rpl28, Flot2, Sptlc2, Fhad1, Gtf2h5, Lancl2, Tcf7l1, Sap18b, Lifr, Slc16a10, Rigi, Bicdl2, Ccdc169, Gpr25, Atp8b3, Hoxd3, Rcl1, Grhl3, Tnnt3, Hmga1, Hspb6, Npdc1, Prss39, Col4a2,
Gper1, Memo1, Ruvbl1, Atp5mc3, Dpy30, Aarsd1, Atf5, Arhgef37, Nsg2, Nme4, Atp6v1a, Matcap1, Nucb1, Baiap3, Anxa11, Jtb, Cpq, Slc28a2, Klhl32, Il2rb, Urb2, Snx16, Pip5k1b, Azin1, Smpdl3b,
Stk16, Lancl3, Rgs12, Ypel1, Spin1, Rap1a, Cntf, Col5a3, Rab33a, Espl1, Dus4l, Ace2, Strbp, Arhgap29, Mcm10, Sulf1, Plekhj1, Ndufb6, Apoa1, Ipp, St13, R3hdm4, Snapc3, Pole4, Gykl1,
Exoc4, Nagpa, Nlrc5, Vat1, Isy1, Gtf2e1, Naf1, Entpd1, Nup107, Lpxn, Ociad2, Gdpd3, Zc3h7b, Wfikkn1, Mri1, Ezh2, Hnrnpab, Npc1l1, Tpst1, Slco5a1, Slc31a1, Nkrf, Ddx1, Gfm2, Rab5if,
Sik2, Gpat3, Nat14, Cib3, Lamtor5, Pfdn4, Pif1, Cnnm3, Vmn2r89, Wdr91, Col6a4, Dgat1, Rpusd4, Zfp712, Sigmar1, Cfap36, Mrm2, Dhtkd1, Kif14, Prmt7, Zfp746, Marchf3, Rilp, Ttk, Nle1,
Reep5, Hace1, Dnajb11, Klhl20, Bag2, Tdp1, Med7, Ska3, Ces2c, Prr5l, Pld4, Uck2, Mrps22, Heatr3, Mnat1, Chst2, Nipa1, Lratd2, Grk3, Ido2, Klrg2, Gm49383, Siah2, Ap3s1, Dnai3,
Rtkn2, Sphk1, Pla2g4f, Snrnp40, Atp5mc2, Gcsh, Mrps11, Pde6g, Fkbp4, Ncapd2, Amacr, Ndfip2, Tnc, Rgs5, H6pd, Cyp27b1, Bckdk, Aph1b, Ca7, Prcc, Foxred2, Mtbp, Ctsz, Pccb, Fkbp2,
Serpinb6a, Trim28, Plcd3, Zranb3, Nsun5, Got1, Stn1, Hkdc1, Thsd7b, Apip, Coq7, Rcan3, Btnl2, Lman1, Npas4, Adrb1, Chchd6, Dlat, Cdc6, Zfp346, Acadm, Kpna3, Selenom, C1rl, Cnih4,
Aox2, Lrrc27, H3c15, Afdn, Col12a1, Gpn3, Creb3, Pno1, Gdi2, Dbn1, Commd1, Cd320, Ebpl, Idh3a, B9d1, Nup54, Elfn1, Arhgap17, Hand1, Dmwd, Iqgap3, Sod3, Nolc1, Csnk1e, Snx29,
Impact, Ndufb8, Rhbdf2, Gnl2, Cables1, Kifap3, Slc7a6, Pgam1, Ptpn13, Cib2, Decr1, Gabbr2, Smarce1, Cmtr2, Esam, Abcb6, Mmp25, H3c6, Nhs, Susd6, Noa1, Tbc1d9b, Naaladl1, Ttyh1, Prpf31,
Isyna1, Ppm1k, Nae1, Stk35, Ubxn6, Ppm1n, Klhl29, Sash3, Abcg3, Ndufs6, Lrmda, Gem, Cdkn1c, Cryzl2, Dcaf8l, Diaph3, Rhbdl1, Prkcd, Aoah, Bbs7, Spic, Klhl38, Ipo9, Emd, Ryk,
Abcg4, Npw, Septin12, Svop, C1rb, Star, Lsm7, Commd4, Slc7a6os, Siglec15, Trip10, Mks1, Grn, Trappc12, Vdac1, Ces4a, Ints9, Pex7, Bola3, A430005L14Rik, Lpcat1, Arl6ip6, Rpgrip1, Srp14, Pla2g4b,
Tpi1, H2aj, Dmc1, Ddah2, Wdtc1, Kremen2, Tial1, Gcm1, Adck5, Erich1, Mzf1, Cacna1s, Cd37, Cdk5rap3, Gamt, Tcstv4, Il2, Rab11fip5, 3425401B19Rik, H3c8, Zan, Erfe, Itga6, Blm, Shroom3,
Prss16, Poc1a, Kpnb1, Polr2l, Armcx3, Lenep, Snx32, Elp3, Phyhip, Ccdc34, Rps6ka6, Atl1, Aftph, Phf11c, Thg1l, Mag, Flvcr1, Kif5a, Olfml3, Rpf2, Cdkn1b, Rpl27a, Osbpl3, Polh, Chlsn,
Rfx4, Got2, Pdap1, Socs7, Cabp4, Dbi, Chst10, Tssc4, Dnajc24, Spout1, Nrxn2, Insl3, Eif4e, Mgst2, Cs, Apoo, Spag8, Eif4e3, Slc10a6, Slc1a4, Surf1, Rxrb, Mmadhc, Tprg1, Slc29a1,
Ugt1a6a, Gnb2, Cxcl3, Prph, Pdzd9, Plxnb1, Rpl7l1, Smco3, Glipr2, Septin5, Ccdc88a, Lpar5, Prps2, Vsig10l, Hcst, Adam32, Celf5, Serpini1, Hspa12b, Hnrnph3, Rhod, Sack1e, Rtl8c, Mroh6, Kifc1,
Mrm3, Gmpr2, Myo1a, Glg1, Gspt1, Mcm8, Letmd1, Spring1, Fam50a, Rbm14, Mrpl12, Msh4, Axin1, 4930590J08Rik, Zmynd15, Zfp229, Cblb, Stac2, Nqo2, Lipo3, Gzmm, Tsfm, Hax1, Ncaph2, Cabcoco1,
Kcp, AY074887, Fem1b, Vwa3b, Mpi, Snorc, Ehd2, Mrpl46, Alas2, Efcab6, Ftl1-ps2, Ndufaf5, Atp5pb, Chrd, Btbd8, Megf8, P2ry10, Slc35g1, Zbtb4, Gcnt2, Dek, Cd55, Fkbp1b, Napg, Fam227b,
Taf9, Prelid3b, Isg15, Ffar1, Rbm17

Targets supported by RNA-Seq, RPF-Seq (2785):
Spats2l, Zc2hc1a, Rsad1, Actg2, Id1, Cep78, Chaf1b, Zfp781b, Ang2, Zfp983, H2ac21, Clu, Marchf9, Plpp7, Tmem87b, Fndc10, Apold1, Vim, Clpb, Nsa2, Nop2, Sdc4, Heatr5b, Lmo4, Akap7,
Atp6v1g1, Ms4a4c, Fam78b, Slc35a2, Pfdn5, Ppp1r3b, Cdrt4, Snai1, Dnajb14, Topbp1, Plscr2, Wdr7, Tbc1d7, Naip2, Pacc1, Tbc1d2b, Fbxo46, Rnf24, Cramp1, Tigd3, Usp49, Trim6, Iqck, Nars2, Coa4,
Pcdhb20, Tmc6, Hilpda, Zfp956, Tll1, Gemin6, Trpv2, Csnk1g3, Lonrf3, Zc3h12a, Cfap96, Terf2, Tnfrsf19, Rps6ka2, Dmac1, Vps9d1, Txnl4b, Crls1, Ube2l6, Eif4a1, Dpagt1, Chac2, Efcab11, Rragd, Zcwpw1,
Rsph3a, Lima1, Ppp1r14b, Pms1, Crybg3, Yae1d1, Gnpda2, Ypel4, Gng2, Dennd2d, Gins4, Hdac11, Cdin1, Mrrf, Ocln, Prokr1, Rps6kb1, Gfra1, Efna3, Slc23a2, Commd2, Fsaf1, Caprin2, Evi5, C2cd3,
Tram2, Depp1, Hdhd3, Ripor1, Casp8, Mrpl10, Mmel1, Zfp358, Tspan6, Ms4a4d, Tfb2m, Il18bp, Phex, Csf2rb2, Itga2, Pcdhb11, Haspin, Casd1, Polk, Slfn9, Cxcl10, Trmt44, Actbl2, Inka1, Gas1,
Arhgef12, Krt14, Cox5a, Gmppa, Diablo, Smad9, Cntnap1, Tamalin, Stc1, Capn15, Dedd, Psma5, Ano8, Pcsk4, Gins3, Cxxc4, Akirin1, Guca1a, Pot1b, Gemin2, Rabif, Nsun3, Hmces, Fbxw9, Ift172,
AU021092, Carmil2, Gfod2, Ciart, Ccdc17, Pxmp2, Fgl1, Pax3, Mettl15, Ferry3, Rsl24d1, Cetn2, Lmod1, Tk2, Itgb3bp, Gsr, Prr36, G6pd2, Sp100, Gas6, Sh3bp4, Anxa10, Cacna1a, Steap4, Aida,
Acsbg1, Tnn, Usb1, Serpinf1, Mnd1, Lims2, Septin10, Mvk, Ints6l, Rpl36a, Pdk4, Tktl2, Parp3, Pltp, Gnal, Prxl2c, Zfp775, Ramp2, Fahd2a, Cacybp, Prkx, Gpr180, Abhd4, Timp3, Zfp820,
Pcdhb6, Nek8, Grk5, Ier3ip1, Mvb12b, Haus2, Rnf170, Nat8f1, Klf12, Hspa1l, Rbm10, Fam171b, Adgre1, Pdcd10, Tedc1, Fam114a1, Poll, Gypc, Rmi2, Tuba1a, Dpp7, B4galt5, Fut2b, Zfp599, Zc3h10,
Rgs14, Slc45a4, Flcn, Uvssa, Tmem8b, Crispld2, Ercc8, Tspyl3, Dnaaf10, Calcrl, Stat2, Rdh10, Abhd14a, Rad51, Hirip3, Slamf9, Rgmb, Ptafr, Slc25a14, Stag3, Zkscan5, Gpr173, Chp1, Spin2c, Mrnip,
Actg1, Tctn3, Nr1d1, Zfp653, St14, Tmem71, Itih4, Capn11, Mtmr2, Tmprss11b, Crabp2, Wwc2, Zfp846, Ints11, Clic5, Plekhh1, Tamm41, Tra2a, Cpt2, Axl, Ppfia3, Trp53rka, Zfp943, Fbxl4, Tnnc1,
Fmnl2, Foxd2, Pcdhb2, Bicdl1, Trim62, Ccdc18, Mss51, Adam12, Castor2, Scrn3, Gprc5a, Xylt2, Dkk2, Mylk, Fsd2, Ccdc162, Mrpl51, Prkci, Pip4p2, Rasal2, Phf2, Angptl4, Dstyk, Zwilch, Fmn2,
Rph3al, Ifi204, Pbx4, Ap3m2, Stambp, Pot1a, Cep44, Lzts2, Lyar, Mtus2, Zbtb40, Arg2, Tbc1d9, Rps3a1, Dnaaf9, Bod1, Lsm6, Eeig2, Plin4, Grhl1, 1110038F14Rik, Dnah17, Shmt1, Smoc2, Usp44,
Dync2i2, Klhl25, Arl14epl, Dlgap2, Sh3yl1, Mmab, Pak6, Fam32a, Zfp984, H2ac20, Lgals2, Arf3, Serpina1a, H2bc6, Pcdhb14, Prtg, Zc3h6, Ptprn, Dio2, Tmem198b, Tpk1, Agk, Lrrc75a, Il1rl2, Stx17,
Apol7a, Trmu, Yes1, Cep162, Cyp4b1, Prkcz, Gp5, Nsl1, Ssh1, Nhej1, Nicn1, Dnaaf2, Zcchc10, Ptx3, Naprt, Fbxo32, Pmp2, Bscl2, Rbx1, Cdkn3, Slc25a36, Cntrob, Rnf122, Tmem176a, Magee1,
Slc35f5, Nme6, Pbk, Gk5, Agt, Gca, Zfp30, Rfc2, Rad50, Swsap1, Josd1, Ttf1, Zfp772, Nhp2, Hsd11b1, Cdh24, F8a, Rffl, Adra1d, Kcnb1, Nes, Zyx, Entpd5, Ing4, Rasa4,
Gpcpd1, Igf1r, Mybl2, Cdc25c, Krtcap3, Mkks, Rfc3, Sdf2, Ermn, Maea, Wdr27, Pias3, Ctf1, Fam222b, Gdf11, Arsb, Itga2b, Kank3, Tspan2, Htra1, Ccdc8, Shc4, Ipmk, Elovl7, Zfp738,
Kif6, Ginm1, Pdpr, Slc25a45, Adra1b, Cldn4, Clec2d, Wdr1, Tmem230, Zfp704, Gatm, Rnf125, Zfp740, Wrap53, Zfp696, Mtx3, Zfp747, Nrbp2, H3c3, Arel1, Pla1a, Polr1a, Tfb1m, Itga5, Ift70b,
Ifitm6, Eml6, Ccdc171, Mtres1, Ppcs, Tcp11x2, Arl8a, Myl4, Txndc12, Cgnl1, Pycard, Zfp418, Heyl, Atp7b, Ulk2, Eif5a2, Asb7, Snapc2, Cd4, Slc35d1, Ccdc93, Ces1g, Plin3, Marchf2, Mast4,
Bcs1l, Zfp764, Nxf2, H2ac22, H2-M10.1, Mettl23, Il20rb, Slc30a4, Arsg, Pip4k2b, Hbb-bs, Apobec3, Mutyh, Cdsn, Map3k10, Gjb4, H2-M2, Cep290, Ccne1, Sult2b1, Lrriq3, H2-T13, Ppard, Hspa1a, Tpt1,
Cd1d1, Ccdc181, Mphosph10, Pmm1, Zfp955b, Ift20, Syna, Osr2, Xntrpc, Gpr183, Rpusd1, H3c10, Itga1, Terf1, Camk4, 4931414P19Rik, Dock4, Tmx2, Scly, Tuft1, Zfp235, Kcnj15, Rdh12, Gpank1, 9930012K11Rik,
Pced1b, Elk3, Gm10439, Sec61a2, Serping1, Opa3, Wdr20, Vash1, Slfn1, Lsr, Rwdd1, Ppcdc, Shpk, Fam20c, Rpa3, Tbc1d12, Actmap, Zfyve28, Sfxn3, Ddn, Tmc3, Gatc, Ggt5, Rbl2, Dusp9,
Ttll9, Gadd45g, Sdccag8, Acox2, Slc40a1, Ddit3, Parp16, Ubash3a, Morc2b, Evi2a, Cd24a, Sod2, Rmdn1, Erich2, Entrep3, Slco2a1, Ap3m1, Habp4, Tstd3, Rplp0, Mtm1, Zfp11, Aga, Nhlrc1, Pex11g,
Fkbp11, Etv1, Trap1a, Gar1, Tor2a, Nxph3, Zfp526, Naaa, Ifit3b, Depdc7, Lyrm7, Dhfr, Tmem201, Tmem161b, 2210408I21Rik, Kctd4, Hsh2d, Stx2, Mplkipl1, Itln1, Gatd1, Ifit3, L1cam, Zfp647, Nab2,
1700020L24Rik, Chst12, Zfp101, H2bc1, Zfp13, Dipk1a, Phlda3, Extl1, Pomc, Krt13, Clba1, 4833439L19Rik, Itgb8, H2-T3, Bkgd, Slc25a23, Gstp2, H2ac13, Otud6b, Hsd17b1, Alms1, Serpina3g, Ptgr2, H2ac10, Lamtor3,
Chic2, Tpcn2, Rab30, Trmt10b, Cgref1, Tmem237, Csdc2, Cdh19, Cars1, Uchl1, Rfc4, Lrrc73, Magohb, Gm8369, Zfp1005, Pmel, Tbpl1, Ptma, Chchd5, Fam151b, Utf1, Rttn, Acox3, Htra4, Tubb3,
Hsbp1l1, Fdft1, Tk1, Kcnh5, Armh3, Pf4, Pkmyt1, Hectd3, Dok3, Cdh17, Zfp212, Arln, Tmcc2, Fn3krp, Gmpr, Myzap, Nup210, Mthfd2l, Cdyl2, Pdk2, Spice1, Plp2, Pgm5, Lpcat2, Aldh1b1,
Cercam, Zswim3, 2510002D24Rik, Wnt11, Rhbdd2, Slc16a4, Sema5a, Rprd1a, Rpp38, Nectin2, Ocrl, Zfp97, Scin, Fjx1, Rmi1, Snx14, Scp2, Ifi209, Brinp1, Cpt1a, Terb1, Smco4, Wars1, Txlnb, Armc10
